Relations of Homo sapiens RTN4RL1 in curated interaction databases, through Pathway Commons

RTN4RL1 interacts with CUL3 (BioGRID) [PMID 25011449]; DDX39A (BioGRID) [PMID 32393512]; HNRNPH1 (BioGRID) [PMID 26760575]; HNRNPL (BioGRID) [PMID 28611215]; KRTAP1-1 (IntAct/BioGRID) [PMID 32296183]; KRTAP10-3 (BioGRID) [PMID 25416956]; KRTAP10-7 (IntAct/BioGRID) [PMID 25416956]; KRTAP10-8 (IntAct/BioGRID) [PMID 25416956]; NBPF19 (BioGRID) [PMID 32296183]; NOTCH2NLA (IntAct/BioGRID) [PMID 25416956, 32296183]; NOTCH2NLC (IntAct) [PMID 32296183]; OMG (HPRD) [PMID 12068310]; TRIM25 (BioGRID) [PMID 29117863].